IgA binding (GO:0019862)
Mus musculus, miEAA, GO Annotations indirect mature

microRNAs (1):
- mmu-miR-3076-5p
